GO term: AUC codon-amino acid adaptor activity
Species: Candida albicans SC5314
Database: Gene Ontology annotations
Description: A triplet codon-amino acid adaptor activity that recognizes an AUC codon.
Identifier: GO:0033434
Synonyms: ATC codon-amino acid adaptor activity
Parent terms: is a triplet codon-amino acid adaptor activity
Aspect: molecular function
Evidence codes: ISM sequence model; ISS sequence or structural similarity

Genes annotated directly (1):
- tI(GAU)1mt: enables, ISM PMID:9023104; ISS PMID:15449175
